Organism: Homo sapiens
Source: DisGeNET, all sources
Class: Disease or Syndrome

Score 0.1 to 0.3 (5):
- BDNF (brain derived neurotrophic factor)
- NGF (nerve growth factor)
- CCDC33 (coiled-coil domain containing 33)
- TENM3-AS1 (TENM3 antisense RNA 1)
- UBE2U (ubiquitin conjugating enzyme E2 U)

Score below 0.1, mostly text-mined (76):
- CSF2 (colony stimulating factor 2)
- LAMC2 (laminin subunit gamma 2)
- TLR9 (toll like receptor 9)
- IL6 (interleukin 6)
- CRP (C-reactive protein)
- IL1B (interleukin 1 beta)
- TLR2 (toll like receptor 2)
- AZU1 (azurocidin 1)
- CXCL8 (C-X-C motif chemokine ligand 8)
- IL10 (interleukin 10)
- IL18 (interleukin 18)
- MMP9 (matrix metallopeptidase 9)
- MPO (myeloperoxidase)
- PTX3 (pentraxin 3)
- TACR1 (tachykinin receptor 1)
- TNF (tumor necrosis factor)
- TNFSF10 (TNF superfamily member 10)
- PARP1 (poly(ADP-ribose) polymerase 1)
- ADRB2 (adrenoceptor beta 2)
- ALB (albumin)
- APEX1 (apurinic/apyrimidinic endodeoxyribonuclease 1)
- C3AR1 (complement C3a receptor 1)
- CAMP (cathelicidin antimicrobial peptide)
- CD14 (CD14 molecule)
- CPB2 (carboxypeptidase B2)
- EGFR (epidermal growth factor receptor)
- FN1 (fibronectin 1)
- FPR2 (formyl peptide receptor 2)
- GAST (gastrin)
- GALNS (galactosamine (N-acetyl)-6-sulfatase)
- GBP1 (guanylate binding protein 1)
- GJA1 (gap junction protein alpha 1)
- HDLBP (high density lipoprotein binding protein)
- CFH (complement factor H)
- HIF1A (hypoxia inducible factor 1 subunit alpha)
- ICAM1 (intercellular adhesion molecule 1)
- IGFBP7 (insulin like growth factor binding protein 7)
- LTA4H (leukotriene A4 hydrolase)
- MBL2 (mannose binding lectin 2)
- MMP2 (matrix metallopeptidase 2)
- MMP8 (matrix metallopeptidase 8)
- OGG1 (8-oxoguanine DNA glycosylase)
- POLA1 (DNA polymerase alpha 1, catalytic subunit)
- SERPINF1 (serpin family F member 1)
- ABCB1 (ATP binding cassette subfamily B member 1)
- CCL2 (C-C motif chemokine ligand 2)
- CCL4 (C-C motif chemokine ligand 4)
- CXCL5 (C-X-C motif chemokine ligand 5)
- SFPQ (splicing factor proline and glutamine rich)
- TAC1 (tachykinin precursor 1)
- THPO (thrombopoietin)
- TIMP1 (TIMP metallopeptidase inhibitor 1)
- TIMP2 (TIMP metallopeptidase inhibitor 2)
- TLR3 (toll like receptor 3)
- TLR4 (toll like receptor 4)
- VEGFA (vascular endothelial growth factor A)
- VIM (vimentin)
- SLBP (stem-loop histone mRNA binding protein)
- KMO (kynurenine 3-monooxygenase)
- MARCO (macrophage receptor with collagenous structure)
- KYNU (kynureninase)
- STAM2 (signal transducing adaptor molecule 2)
- SAMM50 (SAMM50 sorting and assembly machinery component)
- SUMF2 (sulfatase modifying factor 2)
- IL37 (interleukin 37)
- HEBP1 (heme binding protein 1)
- APH1A (aph-1A gamma-secretase subunit)
- AADAT (aminoadipate aminotransferase)
- IL23A (interleukin 23 subunit alpha)
- MARCHF1 (membrane associated ring-CH-type finger 1)
- FAM20C (FAM20C golgi associated secretory pathway kinase)
- PAGR1 (PAXIP1 associated glutamate rich protein 1)
- C1QTNF4 (C1q and TNF related 4)
- LRG1 (leucine rich alpha-2-glycoprotein 1)
- MIR301A (microRNA 301a)
- MYMX (myomixer, myoblast fusion factor)

Disease: Meningitis, Bacterial
UMLS: C0085437
